# SMPDL3A

Organism: Homo sapiens
Source: Harmonizome dataset Pathway Commons Protein-Protein Interactions
Set type: interacting protein
Association: protein-protein associations from low-throughput or high-throughput protein-protein interaction data
Measurement: association by data aggregation

sphingomyelin phosphodiesterase, acid-like 3A.  (NCBI Entrez Gene Database, 10924)

Genes (36):
- ABCA6 (ATP binding cassette subfamily A member 6)
- APOA1 (apolipoprotein A1)
- APOC1 (apolipoprotein C1)
- APOC3 (apolipoprotein C3)
- C1QA (complement C1q A chain)
- C1QC (complement C1q C chain)
- CLU (clusterin)
- CNMD (chondromodulin)
- CP (ceruloplasmin)
- DNTT (DNA nucleotidylexotransferase)
- ERVK-10 (endogenous retrovirus group K member 10)
- FAM169A (family with sequence similarity 169 member A)
- FGA (fibrinogen alpha chain)
- FN1 (fibronectin 1)
- HBA2 (hemoglobin subunit alpha 2)
- HNF1A (HNF1 homeobox A)
- IGKC (immunoglobulin kappa constant)
- KRT1 (keratin 1)
- KRT16 (keratin 16)
- KRT9 (keratin 9)
- MACF1 (microtubule actin crosslinking factor 1)
- MOCOS (molybdenum cofactor sulfurase)
- NLRP1 (NLR family pyrin domain containing 1)
- PDE4B (phosphodiesterase 4B)
- PTPN5 (protein tyrosine phosphatase non-receptor type 5)
- QDPR (quinoid dihydropteridine reductase)
- ROBO3 (roundabout guidance receptor 3)
- RRP1B (ribosomal RNA processing 1B)
- SACK1C (scaffolding CK1 anchoring protein C)
- SAFB2 (scaffold attachment factor B2)
- SERTAD3 (SERTA domain containing 3)
- SETX (senataxin)
- SPEF2 (sperm flagellar and cilia associated 2)
- TNS3 (tensin 3)
- TTR (transthyretin)
- TXNDC2 (thioredoxin domain containing 2)

Link: http://www.ncbi.nlm.nih.gov/gene/10924
